# Interictal epileptiform activity

Organism: Homo sapiens
Source: Human Phenotype Ontology gene annotations

Epileptiform activity refers to distinctive EEG waves or complexes distinguished from background activity found in in a proportion of human subjects with epilepsy, but which can also be found in subjects without seizures. Interictal epileptiform activity refers to such activity that occurs in the absence of a clinical or subclinical seizure.

Genes with this phenotype in their diseases (55):
- SCN1A (sodium voltage-gated channel alpha subunit 1): Dravet syndrome (ORPHA:33069, frequent); Epilepsy with myoclonic-atonic seizures (ORPHA:1942, occasional)
- TUBGCP2 (tubulin gamma complex component 2): pachygyria, microcephaly, developmental delay, and dysmorphic facies, with or without seizures (OMIM:618737)
- GLI2 (GLI family zinc finger 2): postaxial polydactyly-anterior pituitary anomalies-facial dysmorphism syndrome (OMIM:615849, 1/1)
- CNKSR2 (connector enhancer of kinase suppressor of Ras 2): intellectual developmental disorder, X-linked, syndromic, Houge type (OMIM:301008, 2/2)
- SLC2A1 (solute carrier family 2 member 1): Epilepsy with myoclonic-atonic seizures (ORPHA:1942, occasional)
- NBEA (neurobeachin): neurodevelopmental disorder with or without early-onset generalized epilepsy (OMIM:619157, 9/24)
- SLC9A6 (solute carrier family 9 member A6): Christianson syndrome (OMIM:300243, 11/11)
- MED16 (mediator complex subunit 16): Guillouet-Gordon syndrome (OMIM:621220, 5/5)
- SLC6A1 (solute carrier family 6 member 1): Epilepsy with myoclonic-atonic seizures (ORPHA:1942, occasional)
- BCKDK (branched chain keto acid dehydrogenase kinase): branched-chain keto acid dehydrogenase kinase deficiency (OMIM:614923, 17/24)
- RELN (reelin): Epilepsy with auditory features (ORPHA:101046, frequent)
- KCNT1 (potassium sodium-activated channel subfamily T member 1): Sleep-related hypermotor epilepsy (ORPHA:98784, occasional); developmental and epileptic encephalopathy, 14 (OMIM:614959, 2/2)
- DEPDC5 (DEP domain containing 5, GATOR1 subcomplex subunit): Sleep-related hypermotor epilepsy (ORPHA:98784, occasional)
- SCN9A (sodium voltage-gated channel alpha subunit 9): Dravet syndrome (ORPHA:33069, frequent)
- SCN8A (sodium voltage-gated channel alpha subunit 8): Self-limited infantile epilepsy (ORPHA:306, very rare)
- VARS1 (valyl-tRNA synthetase 1): neurodevelopmental disorder with microcephaly, seizures, and cortical atrophy (OMIM:617802, 1/2)
- GRIA3 (glutamate ionotropic receptor AMPA type subunit 3): syndromic X-linked intellectual disability 94 (OMIM:300699, 1/1)
- PRRT2 (proline rich transmembrane protein 2): Self-limited infantile epilepsy (ORPHA:306, very rare)
- SCN2A (sodium voltage-gated channel alpha subunit 2): Self-limited infantile epilepsy (ORPHA:306, very rare); Dravet syndrome (ORPHA:33069, frequent)
- ADARB1 (adenosine deaminase RNA specific B1): neurodevelopmental disorder with hypotonia, microcephaly, and seizures (OMIM:618862, 3/4)
- AP2M1 (adaptor related protein complex 2 subunit mu 1): Epilepsy with myoclonic-atonic seizures (ORPHA:1942, occasional)
- ABCC8 (ATP binding cassette subfamily C member 8): diabetes mellitus, permanent neonatal 3 (OMIM:618857, 1/1)
- GABRA1 (gamma-aminobutyric acid type A receptor subunit alpha1): Dravet syndrome (ORPHA:33069, frequent)
- CRH (corticotropin releasing hormone): Sleep-related hypermotor epilepsy (ORPHA:98784, occasional)
- CHRNA4 (cholinergic receptor nicotinic alpha 4 subunit): Sleep-related hypermotor epilepsy (ORPHA:98784, occasional)
- TCP1 (t-complex 1): intellectual developmental disorder with polymicrogyria and seizures (OMIM:621021, 1/1)
- DNM1L (dynamin 1L): encephalopathy, lethal, due to defective mitochondrial peroxisomal fission 1 (OMIM:614388, 1/1)
- STRADA (STE20 related adaptor alpha): Polyhydramnios-megalencephaly-symptomatic epilepsy syndrome (ORPHA:500533, occasional)
- SCN1B (sodium voltage-gated channel beta subunit 1): Dravet syndrome (ORPHA:33069, frequent)
- INPP4A (inositol polyphosphate-4-phosphatase type I A): neurodevelopmental disorder with growth impairment, quadriparesis, and poor or absent speech (OMIM:621354, 4/4)
- NSRP1 (nuclear speckle splicing regulatory protein 1): neurodevelopmental disorder with spasticity, seizures, and brain abnormalities (OMIM:620001, 5/6)
- PCDH19 (protocadherin 19): Dravet syndrome (ORPHA:33069, frequent)
- CAMK2A (calcium/calmodulin dependent protein kinase II alpha): intellectual developmental disorder, autosomal recessive 63 (OMIM:618095, 1/1)
- CHRNB2 (cholinergic receptor nicotinic beta 2 subunit): Sleep-related hypermotor epilepsy (ORPHA:98784, occasional)
- CSTB (cystatin B): Unverricht-Lundborg syndrome (OMIM:254800, 6/10)
- GRM7 (glutamate metabotropic receptor 7): neurodevelopmental disorder with seizures, hypotonia, and brain imaging abnormalities (OMIM:618922, 7/8)
- LGI1 (leucine rich glioma inactivated 1): Epilepsy with auditory features (ORPHA:101046, frequent)
- GRIA1 (glutamate ionotropic receptor AMPA type subunit 1): intellectual developmental disorder, autosomal recessive 76 (OMIM:619931, 1/1)
- MICAL1 (microtubule associated monooxygenase, calponin and LIM domain containing 1): Epilepsy with auditory features (ORPHA:101046, frequent)
- GRIN2A (glutamate ionotropic receptor NMDA type subunit 2A): Developmental and epileptic encephalopathy with spike-wave activation in sleep (ORPHA:725, very frequent)
- MAP1B (microtubule associated protein 1B): periventricular nodular heterotopia 9 (OMIM:618918, 3/5)
- LRRC7 (leucine rich repeat containing 7): autosomal dominant intellectual developmental disorder 77 (OMIM:621415, 2/10)
- CABP4 (calcium binding protein 4): Sleep-related hypermotor epilepsy (ORPHA:98784, occasional)
- NECAP1 (NECAP endocytosis associated 1): developmental and epileptic encephalopathy, 21 (OMIM:615833, 4/4)
- CHRNA2 (cholinergic receptor nicotinic alpha 2 subunit): Sleep-related hypermotor epilepsy (ORPHA:98784, occasional)
- CNTN2 (contactin 2): epilepsy, familial adult myoclonic, 5 (OMIM:615400, 3/5)
- SYNGAP1 (synaptic Ras GTPase activating protein 1): Epilepsy with myoclonic-atonic seizures (ORPHA:1942, occasional)
- GABRG2 (gamma-aminobutyric acid type A receptor subunit gamma2): Dravet syndrome (ORPHA:33069, frequent)
- SLC12A6 (solute carrier family 12 member 6): agenesis of the corpus callosum with peripheral neuropathy (OMIM:218000, 4/5)
- KCNQ3 (potassium voltage-gated channel subfamily Q member 3): Self-limited infantile epilepsy (ORPHA:306, very rare)
- GOSR2 (golgi SNAP receptor complex member 2): muscular dystrophy, congenital, with or without seizures (OMIM:620166, 1/1)
- KCNQ2 (potassium voltage-gated channel subfamily Q member 2): Self-limited infantile epilepsy (ORPHA:306, very rare)
- CNTNAP2 (contactin associated protein 2): CNTNAP2-related developmental and epileptic encephalopathy (ORPHA:163681, frequent)
- NEXMIF (neurite extension and migration factor): Epilepsy with myoclonic-atonic seizures (ORPHA:1942, occasional)
- CHD2 (chromodomain helicase DNA binding protein 2): Epilepsy with myoclonic-atonic seizures (ORPHA:1942, occasional)

Genes in whose patients this phenotype was looked for and not seen (1):
- NOTCH3 (notch receptor 3): autosomal recessive cerebral arteriopathy with subcortical infarcts and leukoencephalopathy 1 (OMIM:621295, 0/1)

Further genes annotated to more specific terms (278):
AARS1, AASS, ABAT, ACTL6B, ADGRG1, ADGRV1, ADK, AFG2A, AIMP2, AKT3, ALDH4A1, ALDH7A1, ALG1, ALG11, ALG13, ALG14, ALG2, ALG3, AMT, AP3B2, APC2, ARFGEF1, ARFGEF2, ARHGEF9, ARV1,
ARX, ASNS, ASPA, ATAD1, ATN1, ATP1A2, ATP1A3, ATP6V0A1, ATP6V1A, ATP7A, ATXN10, BAIAP2, BRAT1, C1QBP, CACNA1A, CACNA1B, CACNA1E, CACNA1G, CACNA1H, CACNA2D1, CACNB4, CAMSAP1, CAPRIN1, CARS2, CASK,
CCDC88A, CDK19, CDK5, CDKL5, CELF2, CHASERR, CILK1, CLCN2, CLCN4, CLN8, CLTC, CLTCL1, CNPY3, COL4A2, COQ4, COX4I1, CPA6, CPLX1, CTNNA2, CUL3, CUX2, CYFIP2, D2HGDH, DAG1, DALRD3,
DCX, DHDDS, DMXL2, DNM1, DNM2, DOCK7, DOLK, DPAGT1, DPM2, DPYD, EEF1A2, EFHC1, ELFN1, EPG5, EPM2A, ERMARD, ESAM, EXOC8, FBXO28, FGF12, FGF13, FH, FOXG1, FZR1, GABBR2,
GABRA2, GABRA5, GABRB1, GABRB2, GABRB3, GABRD, GAD1, GCSH, GFM2, GLS, GLUD1, GLYCTK, GNAO1, GNB1, GNB5, GOLGA2, GRIN1, GRIN2B, GRIN2D, GRN, GUF1, HCFC1, HCN1, HIBCH, HID1,
HMGCL, IARS2, IER3IP1, IQSEC2, JKAMP, JRK, KCNA1, KCNA2, KCNB1, KCNC1, KCNC2, KCNH5, KCNJ11, KCNMA1, KCNT2, KCTD7, KLHL20, LONP1, LRPPRC, MAPK10, MCCC1, MDGA2, MDH1, MECP2, MED13L,
MED17, MFF, MGAT2, MOGS, MPDU1, MSL2, MT-TL1, MTOR, MYD88, NACC1, NARS2, NAXD, NDUFAF8, NEDD4L, NEUROD2, NF1, NHLRC1, NPRL2, NPRL3, NSF, NTRK2, NUS1, OPA1, OTUD7A, PACS2,
PAFAH1B1, PARS2, PCDH12, PDHA1, PGAP2, PGAP3, PHACTR1, PHGDH, PI4K2A, PI4KA, PIDD1, PIGA, PIGG, PIGL, PIGO, PIGP, PIGQ, PIGS, PIGT, PIGV, PIGW, PIGY, PIK3CA, PLAA, PLCB1,
PLPBP, PNKP, PNPO, POLG, PPFIBP1, PPP3CA, PRICKLE1, PRKAG2, PRNP, PRPS1, PSAT1, PTPN23, PTS, RHOBTB2, RNF13, ROGDI, RUSC2, SAMD12, SATB1, SCARB2, SCN3A, SETBP1, SETD1B, SIK1, SLC12A5,
SLC13A5, SLC1A2, SLC1A4, SLC25A10, SLC25A22, SLC25A46, SLC32A1, SLC35A2, SLC38A3, SLC39A8, SMC1A, SPOUT1, SPTAN1, SPTBN1, SRPX2, ST3GAL3, ST3GAL5, STARD7, STX1B, STXBP1, SUOX, SV2A, SYNJ1, SYT1, SZT2,
TBC1D24, TBC1D2B, TBCK, TBL1XR1, TFE3, TGFB1, TIMM50, TRA2B, TRAK1, TRAPPC12, TRIM8, TUBB2A, UBA5, UBE3A, UFC1, UFSP2, UGDH, UNC13A, UPB1, VARS2, WDR45, YEATS2, YME1L1, YWHAG, ZFHX3,
ZNF148, ZNF526, ZNHIT3

Identifier: HP:0011182
Synonyms: Epileptiform EEG discharges
Parent terms: is a Interictal EEG abnormality
Child terms with annotated genes: EEG with focal epileptiform discharges (127); EEG with generalized epileptiform discharges (280)
